# Lethal occipital encephalocele-skeletal dysplasia syndrome

Organism: Homo sapiens
Source: Orphanet rare diseases and associated genes

Lethal occipital encephalocele-skeletal dysplasia syndrome is a rare, genetic, bone development disorder characterized by occipital and parietal bone hypoplasia leading to occipital encephalocele, calvarial mineralization defects, craniosynostosis, radiohumeral fusions, oligodactyly and other skeletal anomalies (arachnodactyly, terminal phalangeal aplasia of the thumbs, bilateral absence of the great toes, pronounced bilateral angulation of femora, shortened limbs, advanced osseous maturation). Fetal death in utero is associated.

Associated genes (1):
- CYP26B1 (cytochrome P450 family 26 subfamily B member 1): disease-causing germline mutation(s) (loss of function), PMID:22019272

Identifier: ORPHA:293925
Parent terms: is a Syndromic craniosynostosis
